Organism: Homo sapiens
Source: ChEA3 tissue library, fibroblast
Content: genes co-expressed with the factor in samples of this tissue

Co-expressed genes (300):
CCDC124, STUB1, RBM42, MZT2B, ARPC1B, TSPO, TSSC4, TNFRSF12A, PFN1, ARL6IP4, TBCB, AURKAIP1, COPE, SHARPIN, UBTD1, MYDGF, RNH1, CHMP1A, CCDC85B, DOHH, HSPB1, TPD52L2, MRPS34, TP53I13, HOMER3,
JOSD2, FPGS, HSF1, CORO1B, MRPL28, RTL8C, SIRT6, SCAND1, ADRM1, HMG20B, DRAP1, CDC37, HSPBP1, TSPAN4, MAP1LC3A, BAD, TMSB10, GPAA1, CLTA, NT5C, PPP4C, TAGLN2, MRPL12, FAM174C, LMNA,
PUF60, SSNA1, ANTKMT, SLC75A1, FBXW5, NPDC1, ARF5, CLTB, MAF1, MPG, LMF2, EMP3, YIF1A, WDR18, SHISA4, MCRIP1, PPP1R14B, RABAC1, AKR7A2, RHOC, ELOVL1, PDLIM7, PLOD3, FASTK, RRAGA,
CAVIN3, NR1H2, EIF5A, RAB11B, GPS1, MED16, METTL26, ATP5F1D, SLC39A3, CHMP6, GUK1, TRABD, KEAP1, CHLSN, AGPAT2, PGLS, TMUB1, FARSA, CCDC106, TMEM256-PLSCR3, CST3, GFUS, RPS19BP1, TWF2, ZYX,
STARD3, PIN1, LMAN2, PPP1R16A, GRN, SHISA5, SGTA, UBALD1, TAX1BP3, POLR2E, TSR3, DEXI, ZC3H3, DCTN3, MANBAL, RAB34, SLC35B2, PMVK, ZNF524, EDF1, AP2S1, SLX9, PTOV1, FXYD5, CAPN1,
CYBA, SMARCB1, SRM, HM13, NAPRT, URM1, EFEMP2, MRPL23, STX10, TMEM115, PRELID1, UBE2J2, CPTP, APMAP, HGS, SDF4, DDAH2, ZNF653, NAPA, ENDOG, C1orf122, MRPL38, TPRA1, PRDX5, ANXA11,
IKBKG, INTS5, DNAJC4, TRIR, FAU, CLIC1, IGFBP6, SCYL1, OVCA2, ARL2, MLF2, ZBTB45, CLPP, POLDIP2, DAP, CYC1, RCC1L, ARRDC1, MAD1L1, PLIN3, PSMC3, SHKBP1, SLC39A13, EGLN2, DPP7,
ADISSP, ARHGDIA, GNB2, MXRA8, PRR7, DNPH1, TRIP6, SNX17, YJU2, PEPD, NDUFB7, TMED9, EVA1B, TRAPPC1, MRPL4, SORBS3, YIF1B, CDC42EP1, C11orf24, RNF126, PPIB, GALK1, MRPL41, RPS15, TSC22D4,
TBL3, SLC25A1, RALY, CDIPT, ENTPD6, LDOC1, HSPA8P18, BBLN, CLEC11A, SDF2L1, NME4, SLC52A2, EHD2, TGFB1I1, TMEM109, SF3B4, S100A16, CENPT, TNIP2, IDUA, NELFE, MZT2A, SPNS1, FADD, EHD1,
HACL2, MPDU1, RP11-365H23.1, IMPDH1, GTPBP6, TOM1, BAIAP2, COMT, RPUSD1, ISOC2, TUBB6, NAGK, CRAT, RBCK1, TSEN34, GLI4, TMED1, SIGMAR1, AIP, RRAS, PPP1CA, NDUFB10, NOC4L, MGAT1, BSG,
RP11-468E2.6, PSMC4, BORCS6, SLC25A39, ARHGEF1, SPATC1L, EMC6, VAT1, GPX4, PAF1, EIF6, H2BP6, CYB5R3, TMED3, S100A6, HAGHL, SPATA2L, TNFRSF1A, LRFN4, MTCH1, FAAP100, CD99, COTL1, RAB1B, RPSAP9,
CCND3, TRPC4AP, RER1, ATP6AP1, SDHAF1, TPM2, TELO2, FCGRT, CIB1, PCOLCE, OGFR, AC012314.1, AC012314.2, AC012314.3, AC012314.4, AC012314.5, AC012314.6, NDUFS8, S100A13, MVB12A, H2AJ, DYNC2I2, TRADD, GET3, FBXL15

Transcription factor: SNAPC2 (small nuclear RNA activating complex polypeptide 2)
